# GOBP_REGULATION_OF_MITOCHONDRIAL_MEMBRANE_PERMEABILITY_INVOLVED_IN_APOPTOTIC_PROCESS

Organism: Mus musculus
Source: MSigDB 2026.2.Mm, GO biological process

regulation of mitochondrial membrane permeability involved in apoptotic process

Members (41):
Slc25a5, Rhot2, Stpg1, Mul1, Bloc1s2, Naif1, Bid, Hip1r, Bcl2l1, Bcl2l11, Ckmt1, Slc35f6, Lrrk2, Vdac2, Ier3, Eya2, Nol3, Gclc, Camk2a, Zfp13, Mpv17l, Gsk3a, Bnip3, Bok, Them4,
Bak1, Atp5if1, Atf2, Rhot1, Slc25a4, Acaa2, Hspa1a, Tmem102, Siva1, Bax, Trp53, Fzd9, Tmem14a, Gsk3b, Ppm1k, Mtch2

Exact source: GO:1902108
